Organism: Candida dubliniensis CD36
Source: Gene Ontology annotations
Aspect: molecular function
Evidence codes: IEA electronic annotation

Genes annotated directly (3):
- FAD3 (Fad3p): enables, IEA
- OLE1 (stearoyl-CoA 9-desaturase): enables, IEA
- OLE2 (Ole2p): enables, IEA

Further genes annotated to more specific terms (2):
SUR2, DES1

GO term: oxidoreductase activity, acting on paired donors, with oxidation of a pair of donors resulting in the reduction of molecular oxygen to two molecules of water
Catalysis of an oxidation-reduction (redox) reaction in which hydrogen or electrons are transferred from each of two donors, and molecular oxygen is reduced to two molecules of water.
Identifier: GO:0016717
Parent terms: is a oxidoreductase activity, acting on paired donors, with incorporation or reduction of molecular oxygen
Child terms with annotated genes: acyl-CoA desaturase activity (1); sphingolipid delta-4 desaturase activity (2)
